calmodulin binding
Xenopus laevis, Gene Ontology annotations

Binding to calmodulin, a calcium-binding protein with many roles, both in the calcium-bound and calcium-free states.

Identifier: GO:0005516
Parent terms: is a protein binding
Aspect: molecular function
Evidence codes: IEA electronic annotation

Genes annotated directly: enables, IEA (49):
- kcnn4.L (potassium channel, calcium activated intermediate/small conductance subfamily N alpha, member 4 L homeolog)
- eef2k.L (eukaryotic elongation factor 2 kinase L homeolog)
- phka2.L (phosphorylase kinase, alpha 2 (liver) L homeolog)
- kcnn1.S (potassium channel, calcium activated intermediate/small conductance subfamily N alpha, member 1 S homeolog)
- phkg1.S (phosphorylase kinase, gamma 1 (muscle) S homeolog)
- camsap3.L (calmodulin regulated spectrin associated protein family member 3 L homeolog)
- camk2d.S (calcium/calmodulin dependent protein kinase (CaM kinase) II delta S homeolog)
- kcnn2.L (potassium channel, calcium activated intermediate/small conductance subfamily N alpha, member 2 L homeolog)
- map6.L (microtubule associated protein 6 L homeolog)
- camk2d.L (calcium/calmodulin dependent protein kinase (CaM kinase) II delta L homeolog)
- phkg1.L (phosphorylase kinase, gamma 1 (muscle) L homeolog)
- camsap1.S (calmodulin regulated spectrin associated protein 1 S homeolog)
- kcnn3.S (potassium calcium-activated channel subfamily N member 3 S homeolog)
- phkg2.L (phosphorylase kinase, gamma 2 (testis) L homeolog)
- nos1.L (nitric oxide synthase 1 L homeolog)
- cald1.L (caldesmon 1 L homeolog)
- gem.S (GTP binding protein overexpressed in skeletal muscle S homeolog)
- rem1.L (RAS (RAD and GEM)-like GTP-binding 1 L homeolog)
- dapk1.L (death associated protein kinase 1 L homeolog)
- camk2b.S
- rrad.L (Ras-related associated with diabetes L homeolog)
- camk2g.L (calcium/calmodulin dependent protein kinase (CaM kinase) II gamma L homeolog)
- camk2g.S (calcium/calmodulin dependent protein kinase (CaM kinase) II gamma S homeolog)
- nos2.L (nitric oxide synthase 2 L homeolog)
- dapk1.S (death associated protein kinase 1 S homeolog)
- phka2.S (phosphorylase kinase, alpha 2 (liver) S homeolog)
- gap43.S (growth associated protein 43 S homeolog)
- marcks.S (myristoylated alanine-rich protein kinase C substrate S homeolog)
- iqcb1.L (IQ motif containing B1 L homeolog)
- lsp1.L (lymphocyte specific protein 1 L homeolog)
- akap12.L (A-kinase anchoring protein 12 L homeolog)
- kcnn2.S (potassium channel, calcium activated intermediate/small conductance subfamily N alpha, member 2 S homeolog)
- nos2.S (nitric oxide synthase 2 S homeolog)
- rrad.S (Ras-related associated with diabetes S homeolog)
- phka1.L (phosphorylase kinase, alpha 1 (muscle) L homeolog)
- gem.L (GTP binding protein overexpressed in skeletal muscle L homeolog)
- map6.S (microtubule associated protein 6 S homeolog)
- marcks.L (myristoylated alanine-rich protein kinase C substrate L homeolog)
- camk2b.L (calcium/calmodulin dependent protein kinase (CaM kinase) II beta L homeolog)
- brf1.S (BRF1 general transcription factor IIIB subunit S homeolog)
- camsap2.S (calmodulin regulated spectrin associated protein family member 2 S homeolog)
- marcksl1.L (MARCKS-like 1 L homeolog)
- kcnn3.L (potassium calcium-activated channel subfamily N member 3 L homeolog)
- camsap2.L (calmodulin regulated spectrin associated protein family member 2 L homeolog)
- phkb.S (phosphorylase kinase, beta S homeolog)
- nos3.L (nitric oxide synthase 3 L homeolog)
- marcksl1.S (MARCKS-like 1 S homeolog)
- cald1.S (caldesmon 1 S homeolog)
- gap43.L (growth associated protein 43 L homeolog)
